Gene list: Thalamus (part 1 of 2)
Species: Homo sapiens
Database: Enrichr library Jensen TISSUES
Set type: genes or proteins expressed in a tissue or cell type
Resource: http://tissues.jensenlab.org/

Genes (4856):
DNAJC25, NFU1, RSF1, PSMB6, GRB10, MRPL57, NOP56, SPAG9, LGALS3BP, SEPTIN8, SAMD9, BSDC1, EIF3M, NAGK, RPAIN, UBE2L6, HELQ, CALCOCO2, CCDC85A, CFAP97D1, C8orf33, PDCD6, ADAMTSL3, LMAN1L, RND2,
CAST, PUM2, SERINC3, THOC7, HERC2, SCO2, ELOVL5, RTL6, ADAMTSL4, PRMT9, EXOSC7, BEX4, STX8, FMR1, ABCA5, PSME2, PTPRN, MEPCE, GPR27, HPCAL4, PCGF3, LIN28B, FBXO21, GNG5B, FGFR2,
MRPS10, PLD5, PRAF2, MYO7B, HECTD1, CPSF2, NXPH3, IKZF1, TMEM87A, S100A13, NFYB, CKAP4, ATP13A4, RBM26, FLNB, TOMM20, ANAPC5, RCN2, BAG6, CCNQ, RAD9A, MPP3, MOAP1, GAB3, NAP1L4,
CNOT2, CEND1, RAB2A, PRPS1, OR52K1, SNRNP48, PLA2G4C, AFTPH, SEC11C, CCDC25, MXI1, SBNO2, DPP7, SLC1A3, SEC14L1, GABPB2, STIP1, LAMC2, CTSB, COG1, VPS39, NDUFA2, ELMOD2, STAMBP, ARHGAP45,
SUDS3, EPHB3, YY1, TARDBP, DNAJA1, DYNLT1, STRAP, CHMP1A, CAMTA1, LPCAT4, DNMT1, CNN3, ANKRD20A1, OSGIN1, JUND, ZMIZ2, HECA, LRRIQ1, PPM1G, SECISBP2, CTBP1, ACLY, EFCAB14, GLUL, TBC1D17,
FAM111B, IFI30, ID1, ITM2C, RPH3A, CNOT1, ADPGK, MOG, MAGI2, SNX22, GLS, SYT11, EAF1, C3orf18, SERPINA3, RPS10, FAM81B, DOCK1, CHCHD3, CHD8, GAB2, LYRM1, CDKN1B, TTBK1, SLC43A3,
RNF44, C19orf53, GH2, MCF2L, TAF6, SF3A1, THY1, GSK3A, ENDOG, NUP50, EOMES, PDCD6IP, USB1, HPF1, FUT9, FAM162B, PHKB, ZMIZ1, SNX25, LHFPL2, MAP3K9, ATP5IF1, PGAP3, PPME1, RPL24,
PEG10, ABI1, TMEM203, SAP18, CHRNB2, DYNLT3, GPRC5B, TDRD9, PHB1, C11ORF48, RNASEK-C17orf49, PSD2, ITGA7, TERT, NEK9, ATP1B2, ITM2B, NUDT9, CZIB, SLF1, EIF2AK4, GNG3, CELF4, SARAF, TET2,
TACC1, RBM39, FSTL5, SARS1, CCDC120, FAM8A1, ZCRB1, SHISA5, PGRMC2, CLNK, GPR153, PAQR4, RTKN, AK7, NDUFS7, ATF5, C3, PARP1, MCL1, NDUFB10, TUBA1A, ADH5, OSBPL2, HIP1R, NKIRAS2,
FKBP2, BDH2, TRIP6, LRR1, HS6ST2, ARHGAP5, TATDN1, ASH2L, SNU13, ATP5F1D, TIPE3, ATRAID, UROD, DDX17, CLASP2, CLEC4F, BROX, CASK, IARS2, COPS5, C14orf39, FAHD2B, NPTX2, SKIC8, EAPP,
TPMT, PP2D1, TM9SF4, REV1, MAP2K3, PRELID1, SAFB2, G3BP2, SCPEP1, RHCE, ASPA, SERPINI1, LIPI, BMP7, MBNL2, GLUD2, LIN54, COPS6, FARSB, UBAC1, C5orf24, LYSMD1, PRXL2B, AACS, NBEAL1,
CYP46A1, PSMB1, LRRC7, EXOC3L2, OSBP, SCOC, EEF1D, RCHY1, CALM3, ZNF554, MTPN, PPP4R1, DTD2, SRP72, ANP32E, CUL1, TRIM7, COX6B1, TYW5, GHITM, CUEDC2, KIFAP3, QNG1, ANAPC1, MACIR,
VPS35L, RUSC1, HORMAD1, RTBDN, SLC6A1, PPP6R1, IDH3B, SULT4A1, GPBP1, ABCA13, BLOC1S1, PHF3, RAB15, HK1, HNRNPA3, ABTB1, ST3GAL4, AKAP11, GCOM1, SURF1, ZFYVE16, MRPL9, SNRPA, SP8, NECAB3,
TMT1A, CEP20, CMPK1, TMEM254, RBBP8NL, GBP4, CLTRN, TOMM40, CYBC1, SEMA3F, FASN, USP4, NLGN3, AMPD2, ZNF594, PLEK2, GOT1, VDAC1, SPCS1, PHF6, MAN2B2, HECTD3, ZNF207, SLC25A51, GPC5,
UBTD1, PINK1, RHOT1, LAS1L, DENND2B, CSTF3, PDHB, CDC50A, SNHG32, RANGAP1, CARNS1, FDPS, ZC3H11A, ZIC2, SLC25A47, SLC25A14, GANC, RGS18, SDHC, PSMD4, ATP6AP2, FAU, MPP1, DCLK1, LRRC47,
APOL1, GNA14, SRSF5, TAGLN, KCMF1, SLC4A3, SCAF11, SEZ6L, TSC22D1, ROMO1, TBC1D14, GAPVD1, ADH4, SNUPN, MAPT, TMTC1, LARP1B, RSPH10B, LPAR1, MRPS35, DDX54, PANK2, STX19, CIT, SREBF2,
NME1-NME2, GTF3C1, CREB3, PSMC4, FAM153B, PRODH, FBXO16, TRAPPC14, MIF, RGS22, PHLPP1, ALKBH5, ADCK2, PDHA1, DEXI, RBM5, SLC24A4, CSTF2, USP9X, SPAG17, CNPPD1, BCAT2, KLK6, PDZD9, BRD3,
NOL4L, DYNLL1, FKBP1A, CRTAC1, TMEM243, FAH, PRMT1, PLXND1, ZMPSTE24, N4BP2L2, DHX9, ERCC1, YY1AP1, UBE2G1, CBX5, WLS, GCC2, TPD52L1, CX3CL1, RAB3A, C1orf35, TPP1, HERPUD1, SLC25A20, RSL1D1,
RPS20, FBXL7, KDM1B, TCEAL3, LAP3, AS3MT, HIGD1A, CD22, PPP2R5B, UBE3A, PEBP1, ABHD18, RBM7, NOP2, BICRA, METTL21A, CRCP, PDCL2, TIMM23B, NOVA1, ZFR, TLN2, PAPSS1, DDHD2, USP22,
TTC23, SERF1A, SEC24A, SEC61B, ELOC, TCTN3, ZDHHC7, ADI1, PRKCQ, ZNF30, NPM1, PRPF6, CEP15, PTPRF, NOP53, PGD, RSPH1, MBTPS1, EIF4E2, TERF2IP, RBM17, CDIPT, COX7B, EIF4G3, SMARCA2,
NIPSNAP1, HSP90AB1, EPAS1, HNRNPK, TCF25, SV2A, TMEM183A, VIM, LMNTD1, AZIN2, SNRPB2, GRM4, THAP11, COMT, ADAMTS3, ATP9A, ARHGAP22, SH3BGRL3, PSMB5, DENR, GAMT, FAM43B, SNX1, ZBED1, RPS7,
PSMD12, ECPAS, ARF3, UBQLN2, TMEM117, PLPP1, SMS, NDUFA10, PIM2, CIC, CDC42SE2, FAT1, CRYL1, BEX3, TEX35, SCCPDH, TF, MRPL33, KIAA0319L, TIAL1, UBA1, UGP2, TCEANC2, ALK, NDUFAB1,
EIF4G2, SH3GL1, RPUSD3, IQSEC1, FLYWCH1, PKM, TATDN2, ENOSF1, ELAVL3, OVOL3, DXO, MRPS5, NNAT, ZFAND4, ENGASE, ROCK1, RBM38, NIBAN2, ATP5F1A, CEP170, PRDX1, DYNC1I1, NFIC, DHRS4, MRPL3,
RBM42, MINDY3, CNTNAP1, CCDC9, CABIN1, DYDC1, RNF34, DNAH17, GALNTL6, TMSB4X, VKORC1, SAPCD1, ITIH5, KAT6A, PSD3, CTSF, ANK2, TMEM59L, RNMT, LRRC4C, STOM, SPATA16, ZNF670, WDR1, PIP4K2B,
FBXW9, GNPDA1, CAPRIN2, OCA2, TXNIP, YIPF3, DNAJB2, ZNF28, YLPM1, NT5C2, LDB3, PLPBP, LYPLA1, ADAMTS15, NSFL1C, PSMA1, DYNLT2, UQCR11, TMEM230, RPL9, FAM32A, CCT2, SLC49A4, B2M, SEC24C,
GLT1D1, UBR3, STARD3NL, ABCC1, VMP1, SS18L1, MARCHF2, CNTN4, ICAM1, TMED1, UCMA, STMN2, EPB41L5, SLC25A11, RPS25, WDR7, MTIF3, UBE2N, MGST2, RHOB, SLC1A1, YTHDF1, TSPOAP1, VWA1, FAR2,
GNAI1, SHISA4, RPS6, MGAT1, CNOT9, SH3GLB1, DBNDD2, USP7, NAA20, DNM1, HMGA1, BCAS2, MAP1B, NUDT12, APBA2, ACIN1, AKR1A1, AHCYL1, CES2, CAMK2N1, LUC7L3, TBC1D5, HPS6, CAPZB, ADCY8,
SLC35B1, BBLN, RAB5A, SPATA18, MAN2A2, ARID5B, HNRNPUL1, BCL2L2, MRFAP1, GABRA5, TSPYL4, IRAK1, DDB2, UBE2D3, SREK1, HLTF, KLF14, RAB3GAP1, PPP4R3B, KCNQ2, CLK2, GABARAPL2, SRRT, DEK, OAS3,
ENTR1, TPI1, COBL, PSMB3, HEBP2, SSBP1, LDHA, KLHDC2, PSMD8, PAAF1, DOCK3, SUMO4, EIF2S2, ZNF419, ZBTB44, COMMD8, CMC4, NDUFAF3, EIF2S1, KDELR2, PRRC2B, NDUFS1, USPL1, APOE, GGACT,
TGFBR2, LCN2, ISG15, CYB5R3, CCT4, GFAP, NARS1, RBFOX1, MED7, MID1IP1, CD99L2, LRPPRC, MCM7, PRR4, NUP93, SNAP29, ZNG1F, CCT7, DHX15, LIMS1, SH3GL3, SEPTIN11, SAR1A, SPRED1, ZRANB1,
SMTNL2, SOBP, WWP1, THAP7, PRKG1, SNRPD1, CDKN1A, H3-3B, C1orf198, TRIM9, STAP2, ZNF32, UBE2V2, YWHAB, GDF11, RBMX2, IDH2, FTO, PDCD5, WTAP, ERH, DCDC2, LRRFIP1, TCEAL5, STEEP1,
SULT1C3, GOLM1, AZGP1, PRKCI, CDH2, PPP1CC, C1orf122, STARD7, TMPRSS11A, ADIPOR2, PPM1H, MCTP1, SLC31A2, CPN2, UBE2E3, HIPK1, ABHD14B, LASP1, CTNND1, PTS, CSNK2B, ORC4, LRRC8D, MED10, PFKM,
LCMT1, XPO5, DPYSL2, PNMA8A, PSMC1, DCTN6, GTF2A2, RAP1A, ASXL2, MOSPD3, NIT1, ARHGAP21, GRM3, MFGE8, FXYD7, YWHAZ, EXOC3, RBIS, NPR2, LTA4H, TANK, FBXL12, ELOB, SLC23A2, B4GALT4,
SHOC2, TSN, DNAI3, COQ9, TBKBP1, SLC22A9, ELP1, GPRASP1, TUSC2, PTPRZ1, SASH3, STS, DDAH1, EIF4B, PRKCB, ARPC5, PER1, UTP14C, EP300, KLHL23, PLEKHB1, B4GALT5, SUZ12, SEPTIN10, NSG2,
RPL17-C18orf32, FIP1L1, GPM6A, TIGD4, SART3, HDAC3, CTTN, ASRGL1, PLEKHH2, RAB8A, ZDHHC17, XPNPEP1, TM7SF2, DYNC2I2, SLC12A7, LRCH4, MAST3, CRTC3, BNIP2, SUN2, CASP8, BTAF1, KHDRBS2, PGAP2, ABCE1,
DENND4B, MMP25, ADAMTS1, FSD1L, ETNPPL, BCAP31, MAOA, FUNDC1, AWAT1, DNAJB1, RNF31, RIDA, FSCB, MAP10, CCT8, COMP, CMSS1, CXADR, RPL10A, SCN1A, ALS2CL, ENPP2, PIK3IP1, ZNF579, UBB,
PA2G4, ARHGAP10, STEAP3, COPG1, CAMK2N2, CARMIL2, SLC25A4, UBQLN1, SRSF6, TPR, HTN3, LRP1, GPR37, MTARC2, ACP1, ARHGAP42, MPPE1, SEC63, DDIT4, EIF1, ARFGEF1, ZNF595, DYNC2LI1, TTR, RXRA,
CDK14, GATAD2B, MT4, TARBP1, ELP3, ATG9A, FERD3L, TMEM68, STAT3, KCTD1, NFKBIA, BMERB1, UNC13C, RNASEH2C, NUDCD1, MSRB1, FEZ2, ARHGAP44, SPOP, IRF3, ASMTL, MAP2K1, SMDT1, OGFR, KLF2,
WFS1, TUFM, CETN3, TCEAL4, CCDC117, PILRB, CCDC18, TARS3, WDR83OS, ZNF326, TRUB1, DDIT3, BAZ1B, EFS, RPS5, NELL2, JPT1, HYOU1, CYTH1, SPG7, G6PC3, H2AZ2, OTUB1, P4HTM, C1orf216,
AP3B1, TIGD5, RIN1, POLR2H, CLNS1A, PHACTR1, CSE1L, ACTR10, ACOT8, ZNF546, WDR13, CYRIA, FAM216A, ATP2B4, MTUS1, COX6A1, GLMP, USP33, FGFR1, FUBP1, GSTK1, ERAP1, DRAM2, LRRC37A, PFDN6,
CDC14B, TMX4, DDOST, XPO7, CBR1, HMGCLL1, NR3C1, DOCK11, ABI3BP, MBD3, SLC35A2, HSPA12A, GON7, EXOC4, USP48, NIPAL1, PLEKHO2, GGCT, REEP1, LIF, NXPE1, TRPT1, CTR9, GNAS, PLCXD1,
ELMOD3, IFNK, SLC39A6, BRPF1, TRMT61A, MFSD2B, CD81, INF2, BAG3, MAPRE1, LIMCH1, HSPH1, NEK7, ZMYM3, CALM1, HNRNPD, TIMM21, MRPL53, RHBDD3, BTG1, CENPS-CORT, WIZ, MYLK, RALYL, HADHB,
WASF1, CIMIP2A, SLC37A3, SNX4, PPP2R5A, CHURC1-FNTB, FKBP1B, RPLP1, NRBP2, UBE4A, VGF, ATP6V0B, MAP1S, H1-10, RAB9A, HSPBP1, CAPZA1, NAP1L2, SH3RF2, FBXW11, COX7C, ZC3H7B, SIPA1L2, ZC3H7A, GRSF1,
LAMA5, DHRSX, TRIM63, REEP3, HAMP, ZDBF2, NEFM, EIF3E, PLEKHG5, SPATA2L, ATRX, CTSH, DDX41, NECTIN2, MLC1, LMTK1, FOXP1, NSF, NTS, MDH1, DUT, CCND3, MMGT1, GP1BB, TRAPPC4,
ANAPC11, EIF5A, TBCB, FHIT, ANKRD42, PNRC1, RSPO2, DCLK3, PAQR6, TJP2, TNKS, RNF126, ZNF385B, RBM8A, SF1, TBX21, IFI6, TSG101, ADRM1, CFDP1, GTPBP4, GNPAT, BACE1, FUT8, BTBD2,
GALT, HS3ST2, FGF21, TKT, CHST1, PPP1R1B, RPL5, MRPL35, PHF1, CLSTN3, ACAT2, MYCBPAP, SH3KBP1, RABAC1, MOB1A, HIVEP2, TRAF7, TUT1, TXNRD1, ATP6V0A1, WSB1, C11orf58, BLVRB, MSANTD3-TMEFF1, COASY,
NIPSNAP2, JAG2, RPL30, TEDC1, ANLN, ZNF704, SFXN3, LGALS9, SPANXD, LUC7L2, TBC1D2, GALNT11, DGLUCY, KIF5C, GSS, UBE2L3, TBC1D4, MARCHF4, NDUFS6, FRG1, APEX1, SPATA31G1, ENOPH1, MAGED2, PCBP1,
NDUFB7, ALDH1A1, CREBL2, CLK3, ARF4, PJA1, ZNF428, ASAP1, CTCF, PDE12, IDH1, TBPL1, SRPK3, GLI3, CFAP45, NACAD, PNMA3, CORO2B, PRADC1, ZNF547, POF1B, CDV3, SDHAF1, ITGAL, KEAP1,
ASNS, PKIG, ALDH3A2, ZNF813, CPSF7, CCDC157, HMX3, MARK3, NDUFC2, RPS19, C16orf78, FBXO9, LILRA4, ERG28, C1QTNF6, TMEM97, UGT8, PRSS23, ACSL3, ST18, CLUH, CCDC83, CHD4, ANGEL1, HDGFL3,
ATP13A3, PRKAR1B, HERC1, FAM107B, TMEM147, ARMCX1, DNAH3, COX6C, PRKAR2A, PLEKHJ1, WDR41, RGS5, SLC47A2, CYCS, KIF3B, MFSD2A, TMSB10, SUSD6, KLK1, RNF130, SPP1, PNN, MAP2K4, OAZ1, GRB2,
CDK10, ZFP36, ZGRF1, MRPL12, TPM4, SIK3, DLD, STUM, PRKRA, RSPH4A, NRXN1, CIAO2B, FGFR3, SPARC, POLR2K, RUNDC3A, PRKAG1, ATXN10, FANK1, CLASRP, ARFIP2, TARS1, APEH, VAMP1, RING1,
MPPED1, SYPL1, GPD1L, POLDIP3, TST, DSEL, CPNE4, ATP1A3, CDK2AP2, PMP22, HES1, MDH2, DDHD1, EGFL7, TCP1, NOB1, NSMCE4A, KIAA1958, FERMT2, IQGAP1, MAPK10, ZDHHC11, CABP1, GNB5, BIN1,
STAT5B, PNKD, RAB1A, ZNF503, SCAMP5, JPT2, ZNF7, GPI, EIF4A3, LARP1, VPS36, CFH, SLC39A1, CYFIP2, RABGAP1L, TMEM59, NDUFB8, CRYAB, EZR, ATP6V1F, NDUFB9, ABCF1, SETD5, ZMYND11, POLR2A,
PLXNB3, HSPA8, AKTIP, HDHD5, C1QA, TRIM37, CALB1, DGKE, ESPN, ERF, TOLLIP, MAST2, ARL6IP1, POLR3E, INSIG1, CRBN, FAM193B, MTSS2, CBX7, SELENOK, UBL4A, MIB1, SLC50A1, PENK, MT1M,
ASPHD1, PPP1CB, RPL18A, NAXD, MARF1, SPMIP5, HERC4, TNS1, NPHP3, BCL7B, COMMD2, PPP2R2B, GNA11, ARHGAP17, P4HB, PAM16, BRD7, WNT10B, MAP4K4, CLCN4, VAMP7, ATP8A1, UAP1, CANX, PSMC3,
RPL19, BTBD6, RPN1, NUDT1, ITPKB, MRPL40, RNF135, INO80, GLT8D1, MAB21L4, ARHGEF6, PARP4, FBXW8, NECAB1, GLS2, MAPK8IP3, SNRPG, BCR, XKR8, SNTA1, METAP1, IK, CHMP2B, DHX16, WDR73,
COMMD3, CAPN1, STXBP1, RCAN1, POLR2G, NSRP1, CTSD, ABHD11, ENTREP2, TP53BP2, KMT2E, PAM, RPS23, VAT1L, NOSIP, ENKD1, ALDH18A1, TCEAL2, PITPNC1, ENPP4, SLC4A1AP, ARHGAP35, CYB5R1, MBNL1, SCNM1,
B3GAT1, ARHGEF2, UNC50, TOB1, KIF5B, BABAM1, PRRC2C, BZW1, FAM50A, PLEKHB2, RARRES2, RPS27A, PLCB1, RPL6, PSMA7, SRPK2, GINM1, EEIG1, SMARCC2, PTAFR, LSM6, L1CAM, SLC38A11, RYBP, DPP9,
MYO9A, PRPF38A, PCM1, PCSK1N, LEMD2, SHANK3, MYO1F, UQCRQ, SOCS3, ZMYND8, KDM5C, CS, SNCA, ETFB, DNAJC12, TMEM126B, H3BLX2, RBMS3, S100A11, MRFAP1L1, FGD1, B3GNT1, CMAS, ZNF75D, R3HDM2,
CLMN, CDS2, MIDN, NYAP2, SUMF2, ADRA2C, ASAH1, FUT3, RGS7, BLTP3B, HAX1, DHX36, CSRNP1, CCDC125, MITF, FOLR2, CLDN15, DCP2, WAC, ACTR2, PHB2, ATP2B1, TAB2, GPN1, TK2,
PDIA6, SST, MAPK8IP1, SGIP1, INPP5F, GUK1, SGSM2, COLGALT2, LEPROT, ARFRP1, CFAP53, CCT6A, RPL32, E7EQL1, RPS15, ENO1, UBA6, DYDC2, WDR83, DPM1, PDZD4, IMMP2L, RPL4, MRPL15, SRPX,
PSMD10, KCTD17, TMC6, ICE1, FNTA, GLP1R, CD59, PTOV1, EPB41L2, TMEM165, BRWD3, MAP4, TPPP, ZNF189, AMY2B, SAFB, WBP11, ZNHIT1, LDOC1, GIMAP7, YPEL1, SRRM1, DGAT2L6, DDX24, AIG1,
GET4, CREB3L1, KIF3C, MAG, BAIAP2, TAF7, NAAA, TSLIG3A, RCOR1, AASDHPPT, MNMIP1, TM2D2, STAG2, MYH10, NCOA4, LITAF, XAGE5, UBAP1, CYB5B, SNW1, PNPT1, SFT2D1, DAG1, CHST2, MUC7,
MSRB2, ZMYM2, CITED2, WDR6, RPL34, PPIF, POTEF, MYBL2, GATM, PAK3, RNF167, ANKRD13C, PSMB2, JTB, CYB5R5, RANBP1, BTNL3, OGDHL, CLIC4, AKR7A2, HNRNPL, CHRDL1, TAMALIN, COG8, PIP4K2A,
RRP1, ETHE1, OPTN, GPX3, NCSTN, ZSCAN18, SRSF2, HTR6, OR10G7, NDUFAF5, SPAG7, AP3D1, PARP10, PPP4R3A, SEMA3G, OPALIN, SHOX2, MRPL11, ADGRL3, BMI1, SIRT2, TRIAP1, NGRN, BRMS1L, CFAP410,
BIRC6, DSCR4, WNT3A, PHYHIP, CKAP5, FAM222B, TMEM63B, MRPS28, YS003, GTSF1L, CAMK2G, ATOSA, NMNAT2, RPS21, DDX50, SGCE, FBXO8, CARHSP1, PRPF19, ARHGAP18, PBX2, VPS16, LONP1, SDHAF4, MROH2B,
THOC2, EFHD1, PCDH12, WNK2, RAMP1, CBX6, ENY2, ADD1, NOL9, DIP2C, RALBP1, MAP2K5, PAXBP1, ATP13A1, TUB, MYO18A, EIF3H, PADI1, PSMA5, ZNF609, GIPC1, WIPF2, PELP1, NOTCH2, ALDOC,
DGCR6, CX3CR1, KCNT2, EGFL8, TMEM258, RMC1, PRICKLE2, NLGN4X, IL17RA, IGFBP7, GCN1, SERBP1, SOD1, MECP2, DKK3, RERG, NDUFB4, NDUFB3, MGLL, RANBP6, ACTR1B, H3-3A, IL22RA2, UBL3, TMEM35A,
UFM1, ISY1, PTCD1, SPARCL1, NPDC1, MTMR6, TBC1D12, ZC3H6, DCAF7, TNFRSF21, AK2, SMG5, DLG1, TET3, YIPF6, BASP1, BNIP3L, QKI, MCC, BORCS6, SEPTIN7, GOLPH3, SCRG1, RCOR2, GINS2,
NDUFA11, PTPRU, CTNNB1, GABARAP, SSU72, NONO, LSM7, ZNF532, CLCC1, CTDSP2, C1D, RBP1, FBXO7, TOMM7, GPS1, RASAL3, ITGAE, SLC2A1, ANKRD30B, TYROBP, ACAA1, SPHAR, GCSH, KIF21A, DNAJB6,
ZNF485, MRPS18B, RAB3IL1, TRAPPC3, PPM1A, CCNC, ASIC1, WIPF1, EVL, ZFP69, RPS4X, CAPS2, ATP6V1H, ZNF236, AKAP17A, TOR3A, COX7A2L, GGPS1, SCNN1A, SSR4, ECE1, CPE, CYB561D1, UBC, HSP90AA1,
CHD3, PEF1, MRPL41, TM9SF3, MPDZ, ANP32A, FKBP4, BMP6, MYO1D, RNASE1, CNTRL, RBM6, COX11, JAK1, SERPING1, RHNO1, HCFC1, KHDRBS3, BOK, RRAGC, PSMB7, CCM2, NPPA, GLRX2, CDC42,
MUS81, TCF7L1, MCCC1, NUAK1, RPS13, ARFGEF2, REX1BD, EIF4A2, CHCHD7, BHLHE40, CDK17, MAT2A, SLC38A2, DTNBP1, SNAP25, C9orf85, JUNB, CEP104, EHD3, CCDC8, ZNF786, PDE4B, EFEMP1, NDFIP1, RCBTB1,
CDKN1C, ANXA6, DDX1, FKBP9, CFAP300, DNAH6, ERLEC1, TSSK3, ARFGAP3, CD83, RRBP1, PRCP, SELENOF, HDAC1, SACK1A, LAMP1, GSTP1, NCAN, SMAP2, LSG1, RICTOR, CSF1R, ERBB3, SPTBN4, RPA1,
VDAC3, NBL1, GLDN, RAP1B, MCFD2, TMX2, COPE, ZNF641, CNTN2, SLC7A8, ATIC, NAP1L3, PFDN4, DRC1, GRN, SLC44A1, CAPRIN1, F8A2, PSTK, TUBA4A, UBAP2, ROGDI, FOXJ2, ERGIC3, GAS2L1,
TSC22D4, PLD2, H1-0, UBL5, CEP128, ACVR2A, KIF23, MARCKS, KLK9, RAPGEF5, HINT1, RGCC, CUTA, ARPC2, SYT1, ERGIC1, HMGCS1, C11orf68, SLC71A2, CKB, R3HCC1, MRTFB, SCLT1, MNT, TBC1D10A,
PARL, KIF13B, SYCP3, KDM4A, RBMXL3, HADHA, VCY1B, UBR1, GNPTG, ACTA2, SKA3, HSPE1, TSPAN7, AP2M1, GRB7, APOL3, H2BC26, CHCT1, DHFR, IQGAP3, SMC1A, NCDN, DERL2, POLR3H, LZTS3,
METTL15, S100B, GARS1, CMPK2, ADGRB2, MCCD1, TINF2, VSTM2L, C6orf62, MRPS18A, ERP29, SNX5, PGAP4, GTF2E2, RAB13, COLGALT1, CLIP3, SPTAN1, PDIA3, PIGO, ZSWIM5, CDK2AP1, PCP4, PNPLA6, KAZN,
CHPF2, GNE, PAIP2B, ARHGEF25, CALR, FKBP1C, GDI1, TBCE, MYT1L, DOCK7, OSBPL1A, PGK1, TMCC2, NEFH, NUCLEOLIN, GRIA2, PSMC5, UCP2, DPY19L4, NHP2, RNPS1, CCNP, CKMT1A, COX7A1, ZNF607,
REG3G, LRIG1, PDGFRA, MZB1, CHN1, BCLAF1, HRAS, TMEM50B, ZFAND2B, ZSWIM8, UFD1, ATP6V1G2, ITGA5, ARV1, ZNF581, MYC, PHPT1, ATOX1, PRKCSH, PDIA4, SERF1B, VWF, SPATA9, SCAF1, ANKRD24,
SESN1, CYP2A7, ELOF1, METAP2, PDE8A, NOLC1, CENPB, CHL1, NR2F1, FAM53C, FTH1, FAM222A, HSPA9, ZNF75A, AGR3, CASZ1, SUSD4, SLAIN1, SHISAL1, RPP30, CSPG5, HNRNPH2, COA4, HIBCH, KAT8,
DHCR7, ABITRAM, CCDC62, SYCN, PCF11, TK1, COL18A1, TMEM151B, ORAI3, GOLM2, GAK, SCYL2, CDAN1, SSB, MYL12B, CLINT1, MRPL24, CREB3L3, RNF4, LSMEM2, SLCO6A1, RNH1, CCDC85B, PARP8, ZNF629,
CACYBP, NRXN2, ZBTB9, TMEM123, PHC1, FXR2, ATP6AP1, NINL, RABL6, B3GNT4, INTS3, TMEM44, NASP, EWSR1, KCNH3, HSBP1, PDCD4, RASGRP2, ID4, PSAP, HSD17B4, UBE2A, CLCN7, RPS6KA1, MAP3K12,
MTMR4, H1-8, CCAR1, GOLGA7, PITPNM1, NME4, UBE2D2, UBE2M, EPB41L1, PMPCB, PRMT5, STK32B, DCAF8, AKR1B1, CENPBD1P, ZNF565, GUSB, CMC2, LSS, CNP, CUL3, ACAT1, SLC35E2A, SETD9, STX12,
ATP6V0C, SLC6A17, NDUFS8, BEND5, MAP7D1, ST6GAL1, CTSL, RWDD1, ECRG4, LSM3, SLF2, C2CD2, PPIH, FEZ1, YJU2B, CIRBP, ADD3, TTC19, BRI3, PRSS48, LAMTOR5, ATG2A, ILK, LSAMP, SLC38A10,
ELMO1, CCDC28A, DR1, ATP8A2, ZUP1, NCALD, ZNF444, MRPL18, DHX40, ADGRL1, RPA3, MYO10, TRIM51, PPP2R1A, GRAMD2B, ATP1A1-AS1, DEGS1, AZI2, UBE2O, COPB1, UHMK1, PSMD2, MICOS13, ASAP2, GMFB,
PSMD3, GUCA2A, SNRNP27, RNF6, IFT81, MRPS11, PODXL, RANBP9, KCNA6, NAE1, CISD1, PRTFDC1, ARL6IP5, TIAM1, GPX1, CTDNEP1, PFKFB3, REEP5, PNRC2, SCAP, TMED5, RTRAF, NDUFB11, IER2, PLAAT3,
SCRN3, NDUFA5, SLTM, FOXA3, NDN, ZNRF2, HAGH, UBAP2L, APLP1, HNRNPAB, COG6, COPS2, TRAPPC12, EML2, MAL, RGS2, AGPAT1, ST6GALNAC2, GDPD1, GPR107, HDAC7, NUCKS1, UNC13A, TCF7L2, DDX55,
CSNK1E, CHST8, RPL11, HNRNPH1, NTRK2, VPS26B, TNK2, SNRPC, HTT, USO1, FRA10AC1, PGM2, HAT1, COL27A1, GGA1, NTAN1, MPC1, DCTN2, UCHL1, PLEKHA7, TUBG1, HLF, GAS2, SAMM50, HNRNPU,
GPBP1L1, CFAP58, MTHFS, PRSS54, NKTR, ARHGEF1, UBE2Q2, CHAC2, SIGMAR1, SPMIP4, MTREX, TRIM38, RPL23, MARVELD3, CSTB, PEX5, ESRRA, AUTS2, FBRS, OLA1, LMOD3, CATSPERZ, TUBG2, RAB1B, BECN1,
SYNE1, VSNL1, ADAM23, DAD1, AKR1E2, MRPL28, SERINC5, NECAP1, TDP2, TIMM17B, PITPNB, RSPH6A, DCTN5, CHGB, KIRREL2, ARHGEF12, SF3B1, FUS, EIF4G1, ARPC4, RPGR, SEMA4C, PRPF3, KIAA1143, DELE1,
ABHD12, GTF2I, IMP4, TEX261, SACM1L, SPINK4, PPP1R16B, PKP4, NUBPL, H3-5, AHSA1, CCT5, NR2F2, SNAP91, RPL39, NAA60, PTPRA, HUWE1, RHD, TSEN15, SATL1, MAP1LC3B, NRK, ASTN1, ARTN,
NISCH, KHSRP, MED29, HCFC1R1, TMEM184C, CAMSAP2, CNPY3, PYGO1, TOR1AIP2, PROSER2, ZBTB18, MARK4, MIIP, MCTS1, ZNF791, NCK2, ANXA5, CD47, KCNK1, LIME1, FAAP20, NCAM1, ATXN2L, PTTG1IP, RTCB,
ACADVL, TRIP12, NRDC, AGTPBP1, LENG8, IFRD1, COL11A2, ZNRF4, NDUFA12, SERINC1, MTX1, RBM25, TPD52L2, CNOT7, ATRN, PPA1, EVPL, PFKL, GM2A, ARHGEF9, POLD1, B3GLCT, GAREM2, MRPL52, TFPT,
SYN1, CBX2, TXNL4A, MAX, RAD23A, GLRB, TLE1, RNF11, OLIG2, PEA15, ZIC1, DNAJB9, HNRNPM, GIGYF2, SLPI, RPL21, NR2C2, TMEM222, HSD11B1, TXN, SF3B5, GUCY1A1, CRH, PON2, SCN3B,
CNBP, UBA2, FUBP3, NPEPPS, BCL11A, MEGF10, NPR1, CNIH1, MAPKAPK3, ADAM10, CDR2L, MPV17, DPM3, WDR45B, DMWD, BBS1, TMEM70, C1QB, ZNF624, MPST, TRAK2, SNX10, USP14, MYH7B, OXCT1,
NDRG2, WDR45, MAGOH, CNPY4, MTCH2, EIF3G, IQSEC3, GNL3, RGS16, PCMTD2, KIF13A, MRPL50, LSM4, RFK, FCGRT, DYRK1A, SPATS2L, RASA1, DOHH, F3, ACTR1A, COQ5, PPIL4, PDCL3, NLRP1,
GNAI2, DST, CSF1, FAM20B, CHPF, WNK1, PICALM, RPLP0, SEPTIN2, CNRIP1, C2orf69, RETSAT, ERMN, IARS1, UBE2F, MOGAT3, ADAMTS19, RUFY3, SPPL2A, APLP2, RAB2B, SPTLC3, DEUP1, KIDINS220, SZRD1
